# coronary artery disease; lupus erythematosus, systemic

Organism: Homo sapiens
Source: Harmonizome dataset GAD Gene-Disease Associations
Set type: disease
Association: gene-disease associations curated from genetic association studies
Measurement: genetic association by data aggregation from genome-wide association and other genetic association studies

disease cluster belonging to disease group cardiovascular (Genetic Association Database)

Genes (7):
APOE CBS DHFR MTHFR MTR MTRR TYMS
